cellular response to estrogen stimulus
Homo sapiens, Harmonizome dataset GO Biological Process Annotations 2023

Any process that results in a change in state or activity of a cell (in terms of movement, secretion, enzyme production, gene expression, etc.) as a result of stimulus by an estrogen, C18 steroid hormones that can stimulate the development of female sexual characteristics. (Gene Ontology, GO_0071391)

Link: http://amigo.geneontology.org/amigo/term/GO_0071391
Set type: biological process
Association: gene-biological process associations from curated gene annotations
Measurement: association by literature curation

Genes (16):
- TRIM24 (tripartite motif containing 24)
- SFR1 (SWI5 dependent homologous recombination repair protein 1)
- PELP1 (proline, glutamate and leucine rich protein 1)
- WBP2 (WW domain binding protein 2)
- NCOA4 (nuclear receptor coactivator 4)
- OCSTAMP (osteoclast stimulatory transmembrane protein)
- ESR2 (estrogen receptor 2)
- ARID5A (AT-rich interaction domain 5A)
- SERPINB9 (serpin family B member 9)
- ESR1 (estrogen receptor 1)
- SFRP1 (secreted frizzled related protein 1)
- AKR1B1 (aldo-keto reductase family 1 member B)
- CRHBP (corticotropin releasing hormone binding protein)
- BCAS3 (BCAS3 microtubule associated cell migration factor)
- RARA (retinoic acid receptor alpha)
- SOX9 (SRY-box transcription factor 9)
